Organism: Homo sapiens
Source: KEA3, ARCHS4.coexp library
Content: genes co-expressed with the kinase across public RNA-seq samples

Co-expressed genes (300):
MYL6P5, GIMAP5, TRBV27, APOBEC3C, ZAP70, RPS26P31, ICAM3, HLA-H, TAGAP, H3-5, TRAV8-3, TRBJ1-5, GIMAP2, TRBC1, LAG3, ICAM2, DOK2, INPP5D, CD3G, TRBV7-2, CASP8, NLRC5, AIP, PRF1, GRAP,
RPL18AP15, FYB1, ACTBP14, ITGAL, RIPOR2, PLAAT4, TMEM204, PRKCQ, PSMB8, SELPLG, TBC1D10C, CD8A, ACTBP9, CD53, SIRPG, RHOF, NOSIP, PTPRC, APOBEC3H, CD8B2, NLRC3, RPS26P15, TRAV9-2, TRIM22, ARHGDIB,
CEACAM21, CTSW, CCND3, SARAF, SPOCK2, BTN3A1, CST7, WIPF1, TRADD, PBXIP1, SLAMF6, TMSB10P1, MYO1G, ACTG1P15, CD3E, SH2D2A, LTB, RASSF5, ISG20, PYHIN1, GIMAP4, IKZF1, TRBV5-1, ABI3, STK4,
PSME2, IGFLR1, S1PR1, CCR7, LBH, GZMH, IL2RB, CXCR4, DENND2D, GPS2P1, PIK3CD, TAP1, CD8B, SUN2, GSTK1, IRF9, CXCR6, PIM2, TRBV20-1, PPP1CA, BIN2P1, RPL36AP45, GTF3A, CIB1, SEPTIN1,
STK17B, SELL, TRAV13-1, RCSD1, ARHGAP45, ICOS, TC2N, AKNA, GVINP1, KLRB1, GZMK, IRF1, HLA-E, TRAV13-2, ERAP2, RBL2, IL12RB1, CNN2P4, RHOH, HLA-B, PRKCH, DEF6, CD247, SIGIRR, HLA-C,
TRGC2, TRBV30, IL16, MCUB, PSMB10, KLRC4-KLRK1, TRBV4-1, NECAP2, LY9, ACTBP11, MYL12A, S1PR4, TRAV8-6, LAPTM5, FLT3LG, ACAP1, BATF, OSTF1, CDC42SE2, CD6, TRAV1-2, RASGRP2, CRLF3, RNF167, GIMAP1-GIMAP5,
TRAJ30, SP110, TRAV12-1, CD52, CLEC2D, GPSM3, DENND1C, TBC1D10A, SAMD3, GZMM, ARHGAP30, PVRIG, LIMD2, IL2RG, BTG1, FYN, TRAV12-3, KLRG1, TMC8, MAP4K1, ARHGAP9, EMB, TRAV8-2, CDC42SE1, BTN3A3,
LEPROTL1, CXCR3, MFNG, CD28, TRAV4, HLA-A, CYTH1, CD3D, TRBC2, TRBV6-1, ITK, PTPN7, SIT1, GNLY, PSME1, FXYD5, TMSB4XP2, ACTBP2, P2RY8, THEMIS, GPR174, KLRK1, CKLF, CCNDBP1, RASAL3,
RNF166, SP100, CD5, HLA-J, EIF4A1P4, LCP2, CD2, LIME1, PRR13, SKAP1, MGAT4A, PSTPIP1, EEF1A1P22, CYTIP, UCP2, EMP3, PSMB9, CD96, ETS1, PSME2P2, SYTL1, GZMB, TRAF3IP3, TRAV17, YWHAZP6,
TRBJ2-7, ARL6IP5, SLA2, CD7, APOBEC3G, TIGIT, P2RY10, CCL5, TMSB4X, IL10RA, PIK3IP1, CD48, RAC2, SH2D1A, SASH3, PCED1B, PLEKHF1, TRBV12-4, IL32, ARPC2, TRAV12-2, LEF1, HCLS1, UBE2L6, NKG7,
CD27, ARHGEF3, PFN1, GIMAP6, HLA-W, HNRNPKP2, NHERF1, STK10, LAT, GIMAP7, BIN2, TRBV19, ARHGAP25, ARHGEF1, TMSB4XP1, TSC22D3, ABHD17AP1, B2M, EVL, TRAC, TRAT1, TMC6, ARPC1B, LSP1, UBASH3A,
FCMR, CORO1A, SH3BGRL3, ARHGAP15, TCF7, DAZAP2, LCP1, LPXN, TRBV6-5, IL7R, HCST, SCML4, S100A4, GIMAP1, TRGV10, CLEC2B, FGD3, GMFG, PTPRCAP, IL27RA, NCR3, IFITM1, MAT2B, GZMA, FGFBP2

Kinase: LCK (LCK proto-oncogene, Src family tyrosine kinase)
